Galloway-Mowat syndrome
Homo sapiens, Orphanet rare diseases and associated genes

A rare, genetic multisystem disorder characterized by a neurodegenerative disorder associating global developmental delay, progressive microcephaly, and progressive cerebral and cerebellar atrophy with extrapyramidal involvement, progressive optic atrophy, and in many patients early-onset steroid-resistant nephrotic syndrome.

Identifier: ORPHA:2065
Parent terms: is a Other syndrome with a central nervous system malformation as a major feature; is a Multiple congenital anomalies/dysmorphic syndrome-intellectual disability; is a Genetic multiple congenital anomalies/dysmorphic syndrome-intellectual disability; is a Disorder with multisystemic involvement and glomerulopathy

Associated genes (10):
- GON7 (GON7 subunit of KEOPS complex): disease-causing germline mutation(s), PMID:31481669
- LAGE3 (L antigen family member 3): disease-causing germline mutation(s), PMID:28805828
- NUP107 (nucleoporin 107): disease-causing germline mutation(s), PMID:28280135
- NUP133 (nucleoporin 133): disease-causing germline mutation(s) (loss of function), PMID:30427554
- OSGEP (O-sialoglycoprotein endopeptidase): disease-causing germline mutation(s), PMID:28805828
- TP53RK (TP53 regulating kinase): disease-causing germline mutation(s), PMID:28805828
- TPRKB (TP53RK binding protein): disease-causing germline mutation(s), PMID:28805828
- WDR4 (WDR4 tRNA N7-guanosine methyltransferase non-catalytic subunit): disease-causing germline mutation(s), PMID:30079490
- WDR73 (WD repeat domain 73): disease-causing germline mutation(s) (loss of function), PMID:25466283
- YRDC (yrdC N6-threonylcarbamoyltransferase domain containing): disease-causing germline mutation(s), PMID:31481669
